AACACCA
Homo sapiens, miEAA, miRBase Seed family mature

microRNAs (2):
- hsa-miR-122b-3p
- hsa-miR-21-3p
